Gene set: Molluscum contagiosum virus subtype 1 MC159L (gene: MC159L)
Species: Homo sapiens
Database: Enrichr library Virus-Host PPI P-HIPSTer 2020
Set type: human proteins that interact, or are predicted to interact, with a virus or viral protein
Resource: http://phipster.org/

Genes (14):
- SPTBN1 (spectrin beta, non-erythrocytic 1)
- APP (amyloid beta precursor protein)
- SRC (SRC proto-oncogene, non-receptor tyrosine kinase)
- MAPK3 (mitogen-activated protein kinase 3)
- EGFR (epidermal growth factor receptor)
- ESR1 (estrogen receptor 1)
- STAT3 (signal transducer and activator of transcription 3)
- MAPK1 (mitogen-activated protein kinase 1)
- BRCA1 (BRCA1 DNA repair associated)
- BAG3 (BAG cochaperone 3)
- HSPA4 (heat shock protein family A (Hsp70) member 4)
- CDK2 (cyclin dependent kinase 2)
- GRB2 (growth factor receptor bound protein 2)
- STAT1 (signal transducer and activator of transcription 1)
